GO term: pre-mRNA 3'-splice site binding
Species: Dictyostelium discoideum
Database: Gene Ontology annotations
Description: Binding to a pre-mRNA 3' splice site sequence.
Identifier: GO:0030628
Synonyms: pre-mRNA 3' splice site binding
Parent terms: is a pre-mRNA binding
Aspect: molecular function
Evidence codes: IBA biological aspect of ancestor; IEA electronic annotation

Genes annotated directly (3):
- slu7 (hypothetical protein): enables, IEA; IBA
- u2af1 (CCHC-type zinc finger-containing protein): enables, IBA
- u2af2 (RNA recognition motif-containing protein RRM): enables, IBA
